pontocerebellar hypoplasia type 15
Caenorhabditis elegans, Alliance of Genome Resources disease annotations

A pontocerebellar hypoplasia that has material basis in homozygous or compound heterozygous mutation in the CDC40 gene on chromosome 6q21.

Identifier: DOID:0112326
Synonyms: PCH15
Parent terms: is a autosomal recessive disease; is a pontocerebellar hypoplasia
Evidence codes: IEA electronic annotation

Associated genes (2):
- prp-17 (Pre-mRNA-processing factor 17): implicated via orthology, IEA based on CDC40 (Hsa)
- Y54G2A.12 (WD_REPEATS_REGION domain-containing protein): implicated via orthology, IEA based on CDC40 (Hsa)
